Organism: Rattus norvegicus
Source: miEAA, GO Annotations indirect mature

microRNAs (1):
- rno-miR-139-5p

microRNA set: stem cell division (GO:0017145)
